Organism: Homo sapiens
Source: Enrichr library NCI-60 Cancer Cell Lines
Set type: genes highly expressed in a cancer cell line relative to other lines
Resource: http://biogps.org/downloads/

Genes (1913):
SCN4A, PIK3C2G, FAM162A, LIMK1, ATP2B2, HES1, EPOR, UTY, HAUS2, LMF1, CIITA, HNRNPUL2, VAC14, B4GALT1, CYSLTR2, TREX1, PRTN3, OR1A2, ARGLU1, MGAT3, IDS, HEXA-AS1, PRB3, ZNF552, MNMIP1,
PIAS2, CEP43, PRMT2IP, GFRA4, CD6, CPSF4, ARHGEF38, CEMP1, LOC100288941, NUFIP1, BFSP2, EXOG, GFOD2, EIF2B5, NDST4, GFER, LGTN, CYP11B2, KIAA0894, CIDEC, EPHB4, ZNF701, BTN2A3P, CARD10, ARHGEF1,
OR10J1, LMAN2, NCKIPSD, GLRA3, ORC6, ELP1, EMX1, CLK2, LRRC14, FGF6, CRYGB, DIPK2B, IQCC, RREB1, B9D1, TNFSF9, ME2, PQBP1, DNAH3, TMEM222, COL1A1, CLCNKB, TBX10, PBX2, MARK2,
RPGRIP1, ZNF444, IQCB1, SEMG1, CCDC121, RAB3IL1, POU2F3, CNGB3, ATXN2L, PRDM11, FBLN1, LRP5L, SYNGR3, STAT6, MAST2, CD38, BTG2, CDC42BPA, PVT1, CYP2A6, USPL1, CYP2C9, RAPGEF3, ZSCAN12, LSM14A,
DGCR11, NDST2, IKZF1, GSTT4, TPP2, ZNF556, DENND4B, SIRT6, G3BP1, LOC100288765, TACC1, ELK1, FGFR2, CRTAC1, CD58, CSF2, SNTB1, FARS2, CCL24, TACR1, CROCCP2, CDSN, ADCY3, TBX5, NCR1,
DDX17, DYRK2, GRIK1, HMGXB3, C14orf93, TRIM14, CR2, AP1G2, EVI2B, ZNF589, SCN2B, REX1BD, VPREB3, HMHB1, ARHGAP25, HGH1, TGIF2, SIK3, PCDHGA9, PTPRCAP, UBE4B, UTP3, FLT3LG, FNBP4, RAX,
CSE1L, MEF2D, CSNK1G2, PDE6G, SELE, GNG7, ANK3, FOXN3-AS2, NIPAL2, THAP4, FEZ2, PDLIM5, ARHGAP33, CDK5RAP3, CNTN2, RECQL5, PRKAG2, PSMB8, ASAP3, SLC9A1, POLR1C, ZNF85, RPL37A, UNC93B1, ELANE,
CACNA1D, MYO9B, HPCA, FCGR1BP, ZNF76, NUP54, DPT, TEP1, KCNA6, KIAA0040, EVX1, ING4, TM6SF2, ACVR1B, GPD1, PRDM10, LIME1, IL5RA, CCDC81, EXOC7, DDB2, CPZ, MIER2, CCL25, ITGA2B,
CXCL10, LSM6, CEACAM7, LGI2, SPAM1, CA7, H2BC3, TNS1, ANGPT4, IGHG1, SLC5A7, CAPZB, MS4A12, POU1F1, WNT2B, DUSP22, FOXH1, PPM1A, ESR2, TPMT, XRCC4, ARPC2, MECOM, GPR4, KIR2DS1,
KMT2D, ARFGEF2, DDX6, HGC6.3, SZRD1, TFAP4, RAB33B, SLC6A13, CASP9, CCHCR1, DDX11, SNAPC4, DAB1, LOC100293532, BCL11A, LIPE, MRPL4, PCF11, GEMIN8, CC2D1A, PIGO, FKBP6, KLK14, SSTR2, NUP214,
ST7L, CDK14, HEYL, CA5B, NF1, H4C7, EFCAB11, EIF4G3, PRKAR1B, DMTF1, PER2, UPF3A, SIRT2, MYO7B, DNAJC11, CFHR4, GP2, CTIF, EXD3, PYHIN1, AK2, BIRC3, ACOX1, LUC7L, EPB41L4A,
COL4A3, CHRNB2, SOCS3, GTF2F2, PIK3R2, POSTN, SCNM1, PYGO1, OGFR, RBPMS, AVPR1B, CLDN5, CCDC71, PTEN, SIRT5, CRLF2, HOXB1, LILRB3, TLL1, PRPF18, MTO1, EDRF1, DDX3X, TTC38, SLC22A14,
CRCP, SEMA3E, AUNIP, HLA-DOA, FCAR, HLA-E, FAM117A, RIPOR2, RPAP2, H3C7, SCARF1, MIOS, SUN1, LOC100289043, KCNH4, CARD14, CNGB1, RPL26, BAZ2A, IL9, PRR34, SFI1, PGAP3, HIF3A, SPAG11B,
TNPO2, TRMT9B, NOCT, PIGQ, TIAL1, RPL10, NCR2, PLCG2, RAD1, TSSK2, PAX3, SCAMP1, VDR, KLKB1, KSR1, BTN2A1, DICER1, SH2B2, PAQR4, ACTL7B, EFR3B, TBC1D22A, GIT2, SDHAF1, RITA1,
AVPR1A, CD163, TFEB, ZNF783, ARHGEF4, AFG3L2, CHI3L2, LILRB2, TPP1, TMEM242, CHD2, PPIP5K1, ARHGEF10, WT1-AS, DNAJC8, TUB, PCDH11X, CSPG5, P2RX1, LTB4R, TASOR, TRAF2, NOX1, GNG13, TRAPPC14,
ARL15, LSP1, TUT4, SPINK2, RNF126, IQSEC1, OVGP1, BMP7, ZNF214, FANCC, UBE2O, ST20, PPP1R8, FBXL12, MLLT10, ARR3, TARS2, CCN6, GPR6, MLH3, FSCN3, MSH4, ADRA1D, PEX3, SERHL2,
ATP8A1, LOC339047, MAB21L4, RRP8, RIPPLY3, OR1D2, HILPDA, TNFRSF4, WDR62, LOC100289420, LOC100131298, TMPRSS6, ARMC6, TTC21B, NR4A1, ACSL6, SV2B, DIP2A, ALOX5, MTMR9, SPAG6, GOLGA2P5, LOC80054, HAO2, CARD9,
AQP4, RPS28, ALDOC, BPI, DELE1, AMFR, MAPK8IP3, HLA-F, ADD2, FABP7, MINAR1, ZMIZ2, ARSD, SCN10A, TTC17, POU5F1P4, CLTA, RBFA, ARHGAP44, PDGFB, RHO, RPS6KA1, SLC26A3, FAM149B1, LTA4H,
N4BP2L2-IT2, PRLH, CYP2A7P1, CYLD, SETDB1, SNX11, HEMK1, LOC92249, CD48, SRCAP, MRPS12, SLC13A2, CCL18, CALR, TCF20, CLPP, RPL27A, PTPRN2, DRG2, IL10, TAS2R1, BDH1, UPF2, TNPO3, IFT74,
SAMD4A, KLHL18, CYFIP2, GEMIN7, SLCO2B1, RUNX3, NADK, ZNF236, NUDT3, ZFYVE26, ZNF692, KHDRBS1, MRPL48, PGF, SAMD4B, TP63, TLK1, DAZL, ST8SIA3, SBF1, ITGB3BP, CA6, HLTF, CHCHD7, HLA-DPA1,
TWF2, IFI30, OR7E37P, AFF2, KIF1A, HNRNPA1, MRE11, LRRC31, AK3L1, KNG1, MAP3K19, LOC90925, ZNF419, NTHL1, RIOK3, MGMT, MAP4K1, POLG, CNOT9, PICALM, MFNG, ICA1, CCDC85B, RGS11, HCG2P7,
MIIP, BMP1, ZFPL1, EMILIN2, PNMT, MTMR8, IMMT, RAB35, CRYGD, MSI1, SPART, CLSPN, DUS2, AAK1, LINC00652, GPR137, ADAMDEC1, AVP, LINC00339, GNRHR, ANP32A-IT1, AXIN1, IFNA6, CLOCK, METTL8,
LOC100133109, CRHR1, CHERP, SNTG2, RFPL1, HACL2, RASAL1, SRRM2, CUEDC2, CBLIF, P2RX5, N4BP2L1, GH1, GLB1L, ST3GAL2, NNAT, CER1, PGLYRP4, PBOV1, CAPN6, ALG13, SPCS3, SP140, CLCA2, DXO,
ANKRD2, ZNF835, GALR1, RPL15, LDHC, XIAP, USP6NL, UBE2J1, LOC100287483, CRTC1, LLGL1, GRN, RBM6, SSBP1, PATZ1, CYLC1, NKTR, MCAT, PHKG1, CCDC33, RAB33A, FXYD3, RAB11B, H2BC13, ZNF471,
MYOZ2, FANCA, MBTD1, CSK, PAM16, CHAF1A, POLDIP3, PLAAT2, TINF2, SMPX, LOC100287076, EDDM3A, PPARA, HIGD2A, KCNN3, MRPS18C, CD72, PIGR, KLRK1, ZNRF4, GGA1, NRXN3, DHX34, MRM3, CIB2,
CAV3, IQSEC2, HECW1, FAM193B, CRISP1, KCNQ4, HLA-DRA, CRLF3, SFPQ, GBX1, PIK3R5, SLC5A5, ADM2, BLTP1, MYCL, NFATC4, LOC730227, NFRKB, CD74, PSMB10, ELL2, SARM1, SMCP, HK2, MYCT1,
ADAM3A, DAZAP1, ZC3H7B, PCDHGA3, MTAP, CYP2A13, KRT76, ZNF442, SSTR3, MTRF1L, COL5A3, ALKBH4, CALML3, DEPDC5, ST8SIA2, LOC399904, LDB1, ZNF197, RASAL2, SLAMF7, ICAM1, ASMTL, TRAF1, ZBTB7B, BLK,
COX10, NECAB2, BMPR1B, RABGAP1L, ATG13, HES2, SPEN, HMX1, TASL, USP48, GRIK5, GPRC5D, PIM2, KCNA2, TREM1, HNRNPD, GJA5, YIPF2, FAM76A, KDM6B, CR1, CEACAM21, HROB, CRB1, H2BC8,
PRR14, LRRC36, RGS16, CAMK2A, PHF7, SPIB, FOXO4, PMCHL1, KAT2A, BCL6, SECISBP2, H2BC15, ASAH1, TNP2, BAZ1B, RASGRP2, TCTN2, CIZ1, SLC49A3, TNFRSF25, TRPM1, APOC4, PLXNA2, ALPK1, SLC4A1,
RNF220, POU6F1, SMARCC2, ZNF646, KNTC1, PYGM, TGM2, MZF1, LTA, E2F1, MPC1, FKSG49, TGM5, EEF1D, PLEKHG6, RASL10A, TGM4, EIF4E2, XKR8, CCR8, IHH, FKBP15, PNRC2, VPS33A, TEF,
EBI3, RDH5, CTRB2, EIF3M, L3MBTL1, TXNL4A, TUBA4B, PKMYT1, ALDH5A1, PDE6B, SDR39U1, CXCR6, DMTN, DCAF1, SH3BP2, SEPTIN6, YEATS2, DECR2, BPTF, EXOC6B, KDM5B, PDE4C, LOC100288007, PCLO, CHRNA4,
CCDC7, MAZ, MTMR1, CLTC, PIDD1, IGHM, KLF9, ITPK1, TXN, SYNPO2L, CAPN10, METTL3, MOBP, CD27, SPICE1, SLC10A1, NPAS3, PART1, INTS14, HAPLN2, RPL29, HOXB3, TGFB2, PAK5, MCUB,
SLC8A1, KMT2A, CATSPERG, CFLAR, PMS2P5, CACNB1, BBC3, SLC12A4, PLCL2, IGFBP7, PITPNM3, FAM135A, TMEM212, FAM53B, ATP10B, RBM25, BMP2K, ATPAF2, APBB2, CD22, PLEK, BCAT2, ZNF208, HHLA1, SCGB2A2,
GTPBP3, LRP6, LRRTM4, RAPSN, NRDE2, TRGV5, SIT1, FGF12, IL23A, RING1, AGTR2, PMS2P4, FLT1, ACOT11, ALOX12P2, CDK11A, GRHPR, SH3TC1, CTNNBIP1, PSG11, IL21R, SLC7A6, HFE, PLA2G2F, DCAF11,
SCNN1G, MRPL52, RPS17P5, MUC6, GRPR, WAS, MYH11, CHRNE, SLC38A7, GPR50, G6PC1, ADAM5, WDTC1, IFNAR2, MMP25, CIC, SS18L2, OMG, KRT83, CXXC1, SENP6, PSMB2, ENTREP2, APOBEC2, UTS2,
HLA-DMA, LRP2, CD19, VNN2, ASB13, C1orf35, TCP11L1, TRAF4, RCHY1, HNMT, LRRC23, TPSAB1, POU2AF1, MMP19, TNNI1, SLC35E2A, RASGRF1, ADRA1A, LATS1, BNIP1, SLCO1B1, OR7A5, OBSCN, TSR1, PRKCA,
AZGP1, R3HDM1, ZNF669, DOC2B, LOC100288178, SLC11A1, SYNCRIP, CCDC9, DAO, YLPM1, TMEM183A, BNC1, TRAF3, ILF3, HSPA1L, GNG3, GNA14, FRS3, ABHD6, CSN2, TNFRSF13B, PPP6R1, APBA1, HSD3B2, KCNJ13,
PSME4, ELOB, H2BC5, PPFIBP2, IL37, PLCH1, CNOT2, NCF1C, CABP5, TCP10L3, NGLY1, GLRA1, GMPS, INTS11, CBFA2T2, MADCAM1, CHKB, FKBP8, FEZ1, FOLR2, MIA2, EPRS1, SIGLEC6, CXCL13, ELMO1,
LCOR, ZNF609, VNN3P, ACYP1, HOXC13, JAK3, LOC100287659, SUPT20H, GPR12, PDK3, ACADVL, RAP2A, NAGLU, CFAP410, LDB3, MYCNOS, PIK3IP1, SLC28A2, DBT, SRP72, ZIM2, GLP1R, OVOL2, MICOS10P1, MT1G,
CELA3B, TRPV5, OPRL1, TXN2, CHRM4, NR1I2, ADARB2, LOC100287322, NOP56, HDAC7, UBAP2, CYTH1, NTN1, KPTN, OAS2, CRYBA1, MED27, PPP2R5C, CCKAR, SMARCD1, H2BC14, MAP2K2, FAM216A, NIPSNAP1, RCVRN,
HNRNPDL, CLPB, NPFFR1, C3orf18, GPR22, SMOX, RAB20, NIT2, GDF3, TRMT61A, NEUROD1, CCL23, MS4A2, ABCD1, GLYAT, MYD88, AICDA, CABP1, NSD3, CD209, RBM38, CLUH, CDHR5, FBRS, CDKN2A,
MRPS11, SRF, ESRRA, PPP1R16B, KIR2DL5A, ATP11A, MPP3, PAXBP1, HLA-DOB, CCDC70, IRAG2, SETD1A, EEF1E1, PPP2R2B, ELN, NOP16, SCO2, SLC27A5, EFCC1, CLK3, IL9R, IGKC, FAXDC2, MORC1, STUM,
ETV7, PCDHA9, ZCWPW1, FUT6, ZNF586, ANKRD36, PPP6R2, RPL18, PODNL1, WIPF1, EEF1A1, TRMT44, PIK3R4, FCGR2B, H2AP, SLC30A5, HUWE1, KIF1C, DCTN1, CASZ1, INTS15, HLA-DQA1, HADH, RBM12B, NEUROD6,
RGS10, NOL12, TMEM161A, GJB4, CD207, HOXD12, MRAS, CYP19A1, CYP1A2, FAM186A, ZNF506, ACAP1, YWHAH-AS1, CFAP46, TACSTD2, GP1BB, SLC28A1, HLA-DRB1, CD53, PTCD3, BRAP, PEX5, CLEC16A, PECAM1, SPX,
ITPR3, RPL31, MLL4, COA1, EGFR, SFXN1, VPS13C, TAOK3, ADH1A, NOX5, PFKM, CYLC2, CD79B, TTN, KDM4A, REG1B, INO80D, ZNF318, SMARCA4, ELAVL3, RUNX1, KLRD1, FUT7, DMP1, LDHAL6B,
OR2F1, FBXW10B, LGALS8, EZH2, ANGEL2, PLCXD1, TAPT1, TCTN1, SFTPB, CLDN18, ZCCHC4, ZNF813, FCN2, PLIN2, PNPLA4, ACAA2, CDY1, LOC100272228, RNF123, DDX3Y, EML3, FBXO11, TRPM6, ARHGEF15, MATN1,
RAB3A, SLC6A2, SLC25A20, MAP3K10, UNC13A, AKAP5, TFB1M, GADD45B, FCGR3B, MYL11, LOC100287008, H2AC17, LRRN2, SCAND2P, CDON, RNF122, DESI2, MAST3, SLC25A17, ZSWIM8, FGF22, EMC3, FN3K, CD86, FPR1,
TMPRSS2, LOC285830, CYB5A, SUV39H1, MANBA, BTNL3, LYZL6, DDR1-DT, HDHD5, FCN1, CARM1, DNPEP, VPS52, CEP162, TRAPPC8, WDR43, LSM4, OCLM, CD84, IL1RAPL2, CYP2B6, CYP2C8, GRIN1, CCL22, LOC647070,
PCSK7, SDHB, GRIP2, KDSR, ALOXE3, DNAJA4, ANAPC5, IRF8, PDPN, CWH43, ZNF3, PIP4K2A, PADI4, CD68, SLC35E1, IBA57, PIK3CD, NASP, PTCH2, ARMCX4, RPL14, LOC283079, ZNF747, SIGLEC5, ELF1,
FAABTP, FBXO41, LOC100291367, CNPY4, LRRC40, FPR3, FBXO42, COL10A1, ARHGEF18, ANKRD27, TSR3, POLR3G, GPR135, TCF3, ADAM7, WEE1, SRD5A2, CYRIB, UCP2, RAMP3, IDH3A, TRMT1, C8B, GFRA2, CAMK1D,
KLF8, HTR4, SERGEF, NCLN, GON4L, AKAP13, RGS14, ARFRP1, PPP5C, HLA-DQB1, NOD1, BIK, CACNB2, DCHS2, SIRT3, HSD17B8, INPP5D, MRNIP, TRIM38, RPIA, NPHP1, CUTC, TBK1, PRDM16, CAMK2B,
CEPT1, FCHO1, R3HDM4, TXNL4B, AFF3, ICMT, TREM2, GABRR2, WHR1, CYP2E1, KCNS1, HEPH, TFDP3, ZNF672, SRRM1, ZNF267, CFHR2, SGCD, PHF8, LAT2, MRPS27, SLC4A5, LOC100240726, COL14A1, DNAI4,
TNK2, SLC24A2, CFAP45, EMC6, XPNPEP1, BUB1, SF3A2, PHACTR4, FAM13C, LOC100293559, MST1L, CCNP, DENND2A, CHRNA6, BRD7P3, OR3A1, DOK3, PRKD1, ATP5PO, CACNB3, APIP, RASSF2, LOC100287600, ESR1, ANKRD26,
OLFM1, CD70, PTAFR, MZB1, USP15, LTB, IFIH1, IST1, LOC222070, MYCBP2, AIPL1, MAP2K5, ENGASE, SPN, GRM2, DNPH1, FAM120A, LINC03124, NPEPL1, TET3, GRM7, MRTFA, LMTK1, DCLK2, SNX15,
POGZ, FANCI, PSD4, DNAH2, PADI1, MYOD1, ERV3-2, CYP3A43, NIN, ORC5, GRIN2C, GRAP, NOS1AP, NUDT18, CAMK1G, RGS13, LOC728683, NTRK3, FASLG, NACA4P, WNT10B, HLA-DRB6, FOXN3, CHAD, BTAF1,
KRIT1, LOC90586, SGSM3, ADAM12, ATAD3A, MBD3, ZNF821, KDM4B, MEAK7, NPAT, TP53AIP1, ITPKC, MCM3AP, EIF1AY, ZBTB25, RHOG, DLGAP4, ALOX5AP, ATP5F1C, ADAM28, NR5A1, CD82, ZNF81, UCP3, ZIC4,
RLN1, HLA-DPB1, ZMYND10, CROCC, MAML3, MARCHF1, TIMM44, MORN1, ACRV1, ATXN2, TRIO, SBNO1, CEACAM3, SYT13, MEFV, GPR68, RASGRP3, SRPK2, GRM8, BTF3P12, IGL, MCM4, CAPN9, OR1A1, SCAI,
IDH3B, CEP295, C6orf47, PRKY, MTMR7, NR2C1, EIF5B, RFC1, IRF2BP1, NCAPH2, VRK3, SELP, CMC4, USP34, ZNF440, RABEP2, ARMC7, ZNF142, DST, RPL11, PDX1, MMP16, RGS12, TSC1, CTBP2,
HAB1, DGLUCY, BRS3, EXOSC1, LOC157627, PGAP2, H3C1, ADCY10, SOX15, NPIPA1, ST6GAL1, RFX5, BAHD1, CEP85, SBSPON, LINC00260, PLEKHJ1, SNX29, RPE65, FBXO24, NDUFV1, PFAS, GCM1, C11orf16, URI1,
NAT10, HLA-DMB, MTHFR, C9ORF38, SENP3, MED14, PNISR, FGR, VPS13D, DLAT, ZNF550, ZZEF1, TFR2, UTP14A, ZBTB1, RERE, UIMC1, CD79A, ABCC9, STAP1, MYL10, SUPT16H, ACACB, CD40, TAT,
GTPBP4, TAF4B, CASP10, ZBTB40, CCDC25, MZT2B, FASTKD1, NAT2, FGF4, OSGIN1, INF2, KDM5D, PDE12, MCF2L2, SIPA1L3, LIMD2, MGA, PRDM14, LAMA4, INPP5E, GABARAPL3, TOP3A, RAD23A, TMUB2, SPEF1,
SAP30, RGS1, HDC, CDK13, METAP1, KANK1, DLEC1, NR6A1, VPS13A, STRADA, ANKRD55, VAMP8, TSPY1, EAF2, HLA-J, PPAN, MCF2, CCDC51, KDM4C, FOXJ1, PCDH12, DNMT1, CPN2, COX5B, SF3B3,
ARPP21, OR2B6, IPO13, CABIN1, CNTNAP2, IPPK, GLI3, ACBD4, PRDM2, MS4A1, EDA, TAF6L, NEBL, PKN1, LOC729164, ZNF639, ASCL3, PNLIPRP2, PHEX, CALCR, SLC29A1, NDUFA7, ZNF814, PBRM1, SLC15A2,
ELOA, LRRK1, IL33R, FMO2, EIF2S3, VAMP1, LHB, FNBP1, TAOK2, PDE4A, VIPR2, RGSL1, MS4A5, ADCK2, PDZD7, C1orf50, CAMKK2, CBR4, MYRIP, KLK13, PRKG2, USF2, EDN3, KIAA1614, RPAIN,
SLC19A1, CA1, ZNF221, EPS15, LOC100129250, SNTB2, IGLV6-57, DNAJC4, HMCES, OPA1, WIZ, ME1, DCSTAMP, KIR2DS4, PDLIM3, NEU3, SLC66A1, ZNF263, OSBPL10, DNAJB12, GPSM3, SURF1, GNAT1, DRD2, ASH1L,
ATP5ME, ITGAX, RSPH6A, DUSP2, SLC2A5, DHDDS, ADGRD2, CBX6, YBX3, DCK, HNF4A, VPS39, MYT1, XPNPEP2, OR2H1, GP1BA, MPPED1, ZNF219, PHC3, CD180, MUC3A, DRP2, ATG3, SEPTIN4, PTGER3,
MUC8, EHD1, GPR15, PLXNB2, RHPN1-AS1, FBXW4P1, CLCA1, TTLL5, PCNT, STXBP6, TPT1P8, H2AX, CACYBP, XYLB, DENND1C, CRYBG2, KRTAP4-7, PTTG2, KLHL35, IGSF9B, ZNF280B, NPRL2, ATP5MJ, OGFOD2, ITSN2,
SYNJ2, RBM34, RBP3, DLG4, TYK2, SLC25A36, KCNQ3, RPS9, LENEP, ZNF710, LRRC1, OR2J2, HMOX2, SPACA1, TMEM59L, IFT38, PRB1, IGFLR1, RPS11, PLA2G6, FEZF2, POU2F2, EZH1, NXPH3, SWAP70,
A4GALT, LOC100288679, ZSWIM1, PFKL, KNOP1, RBBP8, S1PR4, IGKV4-1, IFT122, SNW1, C1QA, ZNF154, DRC4, RNASE2, COL11A2, OXT, GABBR2, STX6, SETD2, MINDY3, A4GNT, MAP3K8, GNL3L, EVI5, MINK1,
AGBL3, PDYN, LRRC37BP1, SMPD1, CCDC57, TNFSF11, SLC22A8, GDPD2, PMFBP1, SQSTM1, ZRSR2, SPARCL1, CYP2D6, CNTN6, TPM3, TOR3A, PTGER4, DFFA, FAM3A, TAF9B, PCYT1B, TBC1D29P, LOC100093698, BCS1L, CNTRL,
SYNE2, TCP1, PLCG1, PIP4K2B, ZNF407, NBEAL2, BTN3A1, RNPEPL1, TTLL3, PDCD6, MTMR10, FRY, NUP210, DYRK3, RALYL, CACTIN, GRM4, LOC100287387, LILRB1, TFEC, CCDC28B, TUSC2, CLEC4M, NDUFS7, RPLP2,
PRKCSH, POLD4, TBC1D5, KRT86, ARHGAP45, PDCD2, FCRL2, TRIT1, KCNE2, CNOT1, ZRSR2P1, TRD, IL15RA, RPGR, GDF9, PKNOX1, HAAO, KCNH6, TBXA2R, LRCH4, HADHA, KCNJ9, ASTE1, CYP3A4, ATP2A3,
SLC17A7, PTPRT, PPARD, CTRL, EXTL3, KIR3DX1, PANK4, SHBG, RAP2B, RPL3L, SPOCK3, RRP1, EIF5A, CREM, TNK1, TTPAL, MAG, UNC119, BCL7A, CYP4A11, THG1L, CDC5L, NEK1, FLRT1, MTCP1,
TRPC3, AIP, HTR6, GIPR, MASP1, IGKV1-5, HLA-DRB4, ZNF460, ZNF287, PSMB1, SNHG3, ENTPD4, TCL6, F2RL2, TMEM176A, TPCN1, UBE2B, ACAD10, NUBP2, SPO11, SAPCD1, KNL1, OTULINL, CD83, C8orf17,
SUGP2, ATP5F1D, CAPN15, VEGFD, CFB, NLRP3, THOC1, MAPK12, SIGLEC8, SLC17A2, SYNGR2, UQCRB, GATD3, SLC25A4, PSORS1C1, FAM30A, GLI2, GTPBP1, TAS2R14, CEACAM4, KIR2DL1, NDUFB8, DNAH6, RXRB, ACAN,
CDC14A, CFAP43, SERPINB9, AIMP2, HIVEP2, AFG2B, PAPPA2, PLA2G5, AIF1, CCP110, PRKACG, TAF1, RAC2, RPS6, PTPN22, LPCAT4, FYB1, GAD2, ACSM5, PNP, PACC1, PTPRC, SIGLEC7, NRIP2, CISD1,
PDK1, HGFAC, SMAD5-AS1, AGFG2, GSK3A, CDK2, IL18BP, GABPB1-IT1, ROCK2, MYBPC1, RPL38, TSKS, CCDC22

Gene set: HL60
